# neurotransmitter receptor transport, endosome to plasma membrane

Organism: Homo sapiens
Source: SynGO

Annotated genes (1):
- MYO5B (myosin VB): PMID 18984164 (intacttissue, cultneuron, optical, rnai, overexpression)

GO term: GO:0099639
